Organism: Homo sapiens
Source: ChEA3 tissue library, innate immunity
Content: genes co-expressed with the factor in samples of this tissue

Co-expressed genes (299):
ATXN2L, AC009065.1, RP11-274B21.2, KMT2D, CNOT3, FBRSL1, ZBTB7A, ISL2, RP11-384K6.6, KMT2B, BRD4, RNF44, FBRS, SETD1A, MAP2K7, ERF, SF3A2, RP11-802O23.4, UBALD1, NBEAL1, TRIB1, FOXP4, POM121, MTATP6P1, SF3B4,
WASH7P, RP11-291L22.9, HNRNPA1P68, SUMO2P14, CTD-2369P2.12, SRCAP, PRR14, SMIM43, SAMD10, MPZ, RP11-206L10.2, RAD23A, ADGB, SETD1B, CIC, REXO1, NTNG2, CICP16, NFIC, PHF12, CRTC2, GTF2IP12, SAMD4B, SPDYE5, RP11-259G18.2,
ELANE, BICRA, SNAPC4, PPAN-P2RY11, PVRIG2P, MT-ND1, AC021876.4, RP11-1259L22.2, NPIPB5, AL589743.1, FAM157A, ADGRG3, CHERP, GSK3A, LLNLR-304A6.2, AL365181.1, RPL28, U2AF2, CCNK, OLIG2, GP6, KRTAP4-16, PRR12, OR7E94P, USP36,
ZMIZ2, GS1-184P14.2, SEMA3F, FGFRL1, RP11-96J15.1, KLF3P1, MGRN1, PMS2P3, PPRC1, FBXO46, DOT1L, RP11-395L14.13, ZNF384, POM121C, FAM193A, RFX1, GTF2IP13, RP1-85D24.3, MEF2D, HCFC1, FOSL1P1, AGAP6, FIZ1, ANO7, MCTP2,
MROH6, HIVEP3, SYVN1, MPO, MT-CO2, GIGYF1, MBD1, PRTN3, LENG8, ABC13-47488600E17.1, DAZAP1, SYF2P2, ZNF865, EGR1, CPSF7, SUMO2P17, GTF2IP20, DDX39B, SUPT6H, RP11-677N16.1, CCDC163, MT-ND2, KNOP1P4, DTX2P1, MYC,
SP2, SPDYE16, PRRT4, KDM6B, LA16C-431H6.6, WIZ, DUXAP9, MAZ, RP11-759F5.1, MTND2P28, TBC1D10B, AC004057.1, PRRC2A, KCTD13, AC141586.5, MED12, DBF4B, RP11-274B21.4, PTPN23, LRCH4, GATAD2A, D2HGDH, TAF10, LY6G5B, CDH24,
FAM193B, SNRPA, POLR2J3, EPX, S1PR3, DHX34, RPS26P11, RPS26P6, ORM2, SERTAD4BP, TAF1C, RWDD4P2, CAPN15, SEC16A, RP11-392E22.9, HNRNPA1P76, PMS2P10, TJAP1, FBXL19, RP3-521E19.3, PTX4, FBXL13, MTCO3P19, CLK2, PROSER3,
SPEN, OLIG1, SH3BP2, BAG6, MS4A3, NPIPB11, OR7E38P, CREBBP, WDR90, DEFA1, ADGRB1, RDH13, RP11-354B3.1, SPDYE22P, MLLT6, RP11-792A8.1, CH17-264B6.3, SRM, TGFB1, FAM229A, TIMP1, BRD2, FRG2FP, CHAC1, SPDYE6,
PRR22, RP11-259G18.3, GARS1, MED15, RBMS2P1, ARHGDIA, CEBPZOS, NDOR1, LRP5L, SFSWAP, PITX1, NCOR2, SF1, BANF1P1, TMC8, CEBPE, RAVER1, RP11-379K17.9, EP400, RP11-1007J8.1, RP11-267N12.2, ADM2, FOSL1, SCAF4, OGFOD1P1,
KCND1, CDKN2A, BRPF1, EP300, NACC1, CEL, RP11-214J9.1, NTSR1, XRCC3, ANKRD18A, ATG2A, MTCO1P28, RP11-382A18.3, INO80B, PAM16, UBALD2, ORM1, MNT, JSRP1, MTND6P4, CARD8, DDX11, HMGA1, CICP14, SRRM2,
PBX2, GTPBP2, MT-ATP6, RP11-59H1.1, MPV17L, ATG4B, UBE2V1, ARID1A, RP3-405J10.2, PLEKHM1P1, CPSF1, FCF1P7, ANKRD18DP, UBAP2, UNK, MT-ND4, RPL27, AC006116.20, BAHCC1, PRG2, MZF1, PPP1R35, DXO, SRP72, ATF4,
NPIPB3, SRRT, MTND4P32, AC073135.3, ARAF, MT-ND3, TRERF1, DDA1, LOXHD1, ZNF628, QTGAL, PLAGL2, TMEM158, KDM5C, RNF24, ADNP2, ALG1L13P, AZU1, CTA-246H3.11, SLC9A1, RPS17, NEIL3, ARHGEF1, NPRL3

Transcription factor: MBD6 (methyl-CpG binding domain protein 6)
